GRIK3
Homo sapiens, Harmonizome dataset Pathway Commons Protein-Protein Interactions

glutamate receptor, ionotropic, kainate 3. Glutamate receptors are the predominant excitatory neurotransmitter receptors in the mammalian brain and are activated in a variety of normal neurophysiologic processes. This gene product belongs to the kainate family of glutamate receptors, which are composed of four subunits and function as ligand-activated ion channels. It is not certain if the subunit encoded by this gene is subject to RNA editing as the other 2 family members (GRIK1 and GRIK2). A Ser310Ala polymorphism has been associated with schizophrenia, and there are conflicting reports of its association with the pathogenesis of delirium tremens in alcoholics. [provided by RefSeq, Jul 2008] (NCBI Entrez Gene Database, 2899)

Link: http://www.ncbi.nlm.nih.gov/gene/2899
Set type: interacting protein
Association: protein-protein associations from low-throughput or high-throughput protein-protein interaction data
Measurement: association by data aggregation

Genes (24):
CAPN1, CAPN10, CAPN11, CAPN12, CAPN2, CAPN3, CAPN5, CAPN6, CAPN7, CAPN9, CAPNS1, CAPNS2, FLNA, GRIK5, GRIP1, HNF4A, MAP3K10, PICK1, RAC1, RAC2, RHOG, RHOJ, RHOQ, SDCBP
